Organism: Homo sapiens
Source: miEAA, miRPathDB GO Biological process mature

microRNAs (5):
hsa-miR-22-3p, hsa-miR-221-3p, hsa-miR-29a-3p, hsa-miR-29b-3p, hsa-miR-9-5p

microRNA set: antral ovarian follicle growth
